GO term: tRNA processing
Species: Macaca mulatta
Database: Gene Ontology annotations
Description: The process in which a pre-tRNA molecule is converted to a mature tRNA, ready for addition of an aminoacyl group.
Identifier: GO:0008033
Synonyms: tRNA maturation
Parent terms: is a RNA processing; is a tRNA metabolic process
Child terms with annotated genes: tRNA splicing, via endonucleolytic cleavage and ligation (12); tRNA modification (92); tRNA 3'-end processing (6); mitochondrial tRNA processing (14); tRNA 5'-end processing (13)
Aspect: biological process
Evidence codes: IBA biological aspect of ancestor; IEA electronic annotation

Genes annotated directly (4):
- RPP21 (ribonuclease P subunit p21): involved in, IBA
- RPP30 (ribonuclease P/MRP subunit p30): involved in, IEA; IBA
- TRDMT1 (tRNA aspartic acid methyltransferase 1): involved in, IBA
- TSEN2 (tRNA splicing endonuclease subunit 2): involved in, IBA

Genes annotated directly: involved in, IEA (23):
FTSJ1, DUS1L, CTU1, LOC703026, FARS2, TRMT10C, BCAP29, DUS4L, TRMU, METTL1, ELAC2, PRORP, DUS2, TRMT11, TRMT13, TSLIG1, POP5, MTO1, THG1L, TRIT1, DUS3L, POP4, RPP14

Genes annotated directly: involved in, IBA; IEA (4):
ADAT1 POP7 TRMT1 TRMT1L

Further genes annotated to more specific terms (91):
- AARS1 (alanyl-tRNA synthetase 1)
- ADAT2 (adenosine deaminase tRNA specific 2)
- ALKBH1 (alkB homolog 1, histone H2A dioxygenase)
- ALKBH8 (alkB homolog 8, tRNA methyltransferase)
- CDK5RAP1 (CDK5 regulatory subunit associated protein 1)
- CDKAL1 (CDK5 regulatory subunit associated protein 1 like 1)
- CLP1 (cleavage factor polyribonucleotide kinase subunit 1)
- CTU2 (cytosolic thiouridylase subunit 2)
- DALRD3 (DALR anticodon binding domain containing 3)
- DDX1 (DEAD-box helicase 1)
- DTWD1 (DTW domain containing 1)
- DTWD2 (DTW domain containing 2)
- ELAC1 (elaC ribonuclease Z 1)
- ELP1 (elongator acetyltransferase complex subunit 1)
- ELP2 (elongator acetyltransferase complex subunit 2)
- ELP3 (elongator acetyltransferase complex subunit 3)
- ELP4 (elongator acetyltransferase complex subunit 4)
- ELP5 (elongator acetyltransferase complex subunit 5)
- ELP6 (elongator acetyltransferase complex subunit 6)
- GON7 (GON7 subunit of KEOPS complex)
- GTPBP3 (GTP binding protein 3, mitochondrial)
- HSD17B10 (hydroxysteroid 17-beta dehydrogenase 10)
- LCMT2 (leucine carboxyl methyltransferase 2)
- LOC718712
- METTL2A (methyltransferase 2A, tRNA N3-cytidine)
- METTL6 (methyltransferase 6, tRNA N3-cytidine)
- MOCS3 (molybdenum cofactor synthesis 3)
- MPST (mercaptopyruvate sulfurtransferase)
- MTFMT (mitochondrial methionyl-tRNA formyltransferase)
- NAT10 (N-acetyltransferase 10)
- NSUN2 (NOP2/Sun RNA methyltransferase 2)
- NSUN3 (NOP2/Sun RNA methyltransferase 3)
- NSUN6 (NOP2/Sun RNA methyltransferase 6)
- OSGEP (O-sialoglycoprotein endopeptidase)
- OSGEPL1 (O-sialoglycoprotein endopeptidase like 1)
- POP1 (POP1 homolog, ribonuclease P/MRP subunit)
- PUS1 (pseudouridine synthase 1)
- PUS10 (pseudouridine synthase 10)
- PUS3 (pseudouridine synthase 3)
- PUS7 (pseudouridine synthase 7)
- PUSL1 (pseudouridine synthase like 1)
- PYROXD1 (pyridine nucleotide-disulphide oxidoreductase domain 1)
- QNG1 (Q-nucleotide N-glycosylase 1)
- QTGAL (queuosine-tRNA galactosyltransferase)
- QTMAN (queuosine-tRNA mannosyltransferase)
- QTRT1 (queuine tRNA-ribosyltransferase catalytic subunit 1)
- QTRT2 (queuine tRNA-ribosyltransferase accessory subunit 2)
- RPP25L (ribonuclease P/MRP subunit p25 like)
- RPP38 (ribonuclease P/MRP subunit p38)
- RPP40 (ribonuclease P/MRP subunit p40)
- RPUSD2 (RNA pseudouridine synthase domain containing 2)
- RPUSD4 (RNA pseudouridine synthase D4)
- RTCB (RNA 2',3'-cyclic phosphate and 5'-OH ligase)
- RTRAF (RNA transcription, translation and transport factor)
- SARS1 (seryl-tRNA synthetase 1)
- SARS2 (seryl-tRNA synthetase 2, mitochondrial)
- SEPSECS (Sep (O-phosphoserine) tRNA:Sec (selenocysteine) tRNA synthase)
- SLC35F2 (solute carrier family 35 member F2)
- TARBP1 (tRNA guanosine 2 -O-methyltransferase TARBP1)
- THADA (THADA armadillo repeat containing)
- THUMPD1 (THUMP domain containing 1)
- THUMPD2 (THUMP domain containing 2)
- THUMPD3 (THUMP domain containing 3)
- TLK2 (tousled like kinase 2)
- TPRKB (TP53RK binding protein)
- TRMO (tRNA methyltransferase O)
- TRMT10A (tRNA methyltransferase 10A)
- TRMT10B (tRNA methyltransferase 10B)
- TRMT112 (tRNA methyltransferase activator subunit 11-2)
- TRMT44 (tRNA methyltransferase 44 homolog)
- TRMT5 (tRNA methyltransferase 5)
- TRMT6 (tRNA methyltransferase 6 non-catalytic subunit)
- TRMT61A (tRNA methyltransferase 61A)
- TRMT61B (tRNA methyltransferase 61B)
- TRMT9B (tRNA methyltransferase 9B (putative))
- TRNT1 (tRNA nucleotidyl transferase 1)
- TRPT1 (tRNA phosphotransferase 1)
- TRUB1 (TruB pseudouridine synthase family member 1)
- TRUB2 (TruB pseudouridine synthase family member 2)
- TSEN15 (tRNA splicing endonuclease subunit 15)
- TSEN34 (tRNA splicing endonuclease subunit 34)
- TSEN54 (tRNA splicing endonuclease subunit 54)
- TSLIG2 (tRNA splicing ligase complex subunit 2)
- TXNDC12 (thioredoxin domain containing 12)
- TYW2 (tRNA wybutosine-synthesizing protein 2)
- TYW3 (tRNA-yW synthesizing protein 3 homolog)
- TYW5 (tRNA-yW synthesizing protein 5)
- URM1 (ubiquitin related modifier 1)
- WDR4 (WD repeat domain 4)
- WDR6 (WD repeat domain 6)
- YRDC (yrdC N6-threonylcarbamoyltransferase domain containing)
